Organism: Xenopus tropicalis
Source: Alliance of Genome Resources disease annotations
Evidence codes: IEA electronic annotation

Associated genes (13):
- LOC100496055 (pulmonary surfactant-associated protein D): marker via orthology, IEA based on SFTPD (Hsa)
- csf2rb (colony stimulating factor 2 receptor beta common subunit): implicated via orthology, IEA based on CSF2RB (Hsa), Csf2rb (Mmu)
- LOC101732217 (granulocyte-macrophage colony-stimulating factor receptor subunit alpha): implicated via orthology, IEA based on CSF2RA (Hsa), Csf2ra (Mmu)
- sftpb (surfactant, pulmonary-associated protein B): implicated via orthology, IEA based on SFTPB (Hsa) | marker via orthology, IEA based on SFTPB (Hsa)
- ccl4 (C-C motif chemokine ligand 4): marker via orthology, IEA based on CCL4 (Hsa)
- LOC101731565 (granulocyte-macrophage colony-stimulating factor receptor subunit alpha): implicated via orthology, IEA based on CSF2RA (Hsa), Csf2ra (Mmu)
- sftpa (surfactant, pulmonary-associated protein A): marker via orthology, IEA based on SFTPA1 (Hsa)
- mars1 (methionyl-tRNA synthetase 1): implicated via orthology, IEA based on MES1 (Sce)
- sftpc (surfactant, pulmonary-associated protein C): implicated via orthology, IEA based on SFTPC (Hsa)
- LOC105946710 (C-C motif chemokine 4 homolog): marker via orthology, IEA based on CCL4 (Hsa)
- XB5952892 (uncharacterized XB5952892): marker via orthology, IEA based on SFTPD (Hsa)
- LOC101733452 (cytokine receptor common subunit beta): implicated via orthology, IEA based on CSF2RB (Hsa), Csf2rb (Mmu)
- abca3 (ATP binding cassette subfamily A member 3): implicated via orthology, IEA based on ABCA3 (Hsa), Abca3 (Mmu)

Disease: pulmonary alveolar proteinosis
A lung disease that is characterized by abnormal accumulation of surfactant occurs within the alveoli, interfering with gas exchange.
Identifier: DOID:12120
Synonyms: Pulmonary Alveolar Proteinoses
Parent terms: is a lung disease
